Disease: anorexia nervosa
Species: Rattus norvegicus
Database: Rat Genome Database disease ontology annotations
Description: An eating disorder characterized by refusal to maintain a healthy body weight, and an obsessive fear of gaining weight due to a distorted self image.
Identifier: DOID:8689
Synonyms: AN; ANON
Parent terms: is a eating disorder
Evidence codes: ISO sequence orthology; ISS sequence or structural similarity

Genes annotated directly (4):
- Nr3c1 (nuclear receptor subfamily 3, group C, member 1): ISO PMID:10356629
- Htr4 (5-hydroxytryptamine receptor 4): ISS from MouseDO
- Akap6 (A-kinase anchoring protein 6): susceptibility, ISO PMID:21079607
- Igfals (insulin-like growth factor binding protein, acid labile subunit): ISO PMID:11248743
